GO term: insulin-responsive compartment
Species: Sus scrofa
Database: Gene Ontology annotations
Description: A small membrane-bounded vesicle that releases its contents by exocytosis in response to insulin stimulation; the contents are enriched in GLUT4, IRAP and VAMP2.
Identifier: GO:0032593
Synonyms: GLUT4 storage compartment
Parent terms: is a secretory granule
Aspect: cellular component
Evidence codes: IBA biological aspect of ancestor; IEA electronic annotation; ISS sequence or structural similarity

Genes annotated directly (4):
- RAB14 (RAB14, member RAS oncogene family): is active in, IBA
- RAB4A (RAB4A, member RAS oncogene family): is active in, IBA
- RAB4B (RAB4B, member RAS oncogene family): is active in, IBA
- SLC2A4 (solute carrier family 2 member 4): located in, IEA; ISS
